Organism: Homo sapiens
Source: Enrichr library TRANSFAC and JASPAR PWMs
Set type: genes with a predicted binding motif of a transcription factor near the promoter
Resource: http://jaspar.genereg.net/html/DOWNLOAD/

Genes (256):
POM121C, MYSM1, NT5C3B, SPTSSA, NSUN6, TRIM34, DIAPH3, CLEC3A, VAMP4, PPP1R21, HSPBAP1, LRTM3, CAMKK2, CYLC2, GPR65, DYNC2LI1, CST7, BDH1, DLG1, SMOC2, TLR5, CCT5, C12orf76, STX6, CCDC85A,
IGSF9B, PC, STAT5B, BZW1, WASHC2A, USP46, IL1RN, AP2A1, HPS6, ST8SIA1, GRIA3, ADGRG1, MISP, FREM1, ABCC1, LANCL3, RNF133, RHOBTB2, TSTD1, RS1, UBA52, TNS3, MRAP, PRPF18, OAS2,
DGKD, DCAF12L2, CA9, MBD3, ADCY9, GCAT, UNC5B, DLGAP4, AIFM1, EIF3H, SLC49A4, CALML3, STXBP5L, USP6NL, GABRG1, EEF1D, ZNF189, SLC27A4, MIER3, HSPA6, PRPF40A, PPP5C, R3HCC1L, GATA2, PRSS12,
CEP112, RACGAP1, IL18, PFN4, SCP2D1, SLC27A2, SEC14L4, DGKQ, STXBP3, ARHGDIB, DLG3, SRXN1, HSD3B2, AFP, CACNA1D, LPP, ZNF624, PTPN18, LMO3, PLAAT3, ACOX3, DSCAML1, UBD, BIRC3, ID3,
ZSCAN20, RBFOX1, NPTX2, GLRX, RASGRP2, SYPL2, CD81, USE1, PCDHGC3, MFAP3L, ESYT3, IL17RB, SLC25A24, GRM5, ITGB4, NEDD4L, VPS4B, ACSF2, DYNLL2, RSAD1, PHACTR3, KRT1, CORIN, BRPF3, SV2B,
ADGRA3, GCSAML, TMTC2, LINC02694, CLCNKB, ZNF232, STAR, IQCJ-SCHIP1, FGD4, MCM6, ENOX1, NOS2, KCNJ15, POM121, C12orf42, HSD17B11, CALCOCO1, PDLIM4, MTG2, STARD13, SLCO4A1, XK, MIR1915HG, ELAPOR2, GALC,
MEGF11, TCEAL3, HIBCH, ARHGAP26, RHPN2, AVPR2, LIN54, SNX20, FOXRED1, EDN2, EPDR1, TUT1, ECT2L, MAPKBP1, HAND1, DLX2, SPACA3, RGS4, FBLIM1, GMPR, SLC17A9, MFHAS1, PCDHB16, NME6, ABI3BP,
SCN2B, CCNQP1, ZNF141, MATN3, HMGCS2, HJV, PKHD1L1, TLR4, TSN, ADGRG5, SLC35F5, PPM1K, LDLRAD4, SLC6A15, ERMAP, MAPK14, VSNL1, ZNF239, HS3ST2, AMPD2, NFKBIZ, SP140L, BSND, KLHL10, SFTPC,
MFN1, IQCJ, ECH1, RPL7L1, RMND1, PDE4DIP, CCDC180, SLC4A2, STAMBPL1, PAX8, GPR174, P2RY6, PTER, PUSL1, CCNB3, FGF3, TOR1AIP2, LDLRAP1, ZFYVE27, TMEM150A, EPHX3, DSC1, LGMN, TMEM18, PRSS21,
EFCAB6, CELA3B, RFX2, ZNF284, GPATCH4, CNTN6, CA6, UBE2L6, LIPJ, TMEM43, SIRPD, SPINK5, TMEM198, SRRM3, MMUT, DDX1, WASHC2C, SERPINB6, EPHB3, PCYT1A, LRRC23, FAM78A, PRR5L, IGHMBP2, ST6GALNAC3,
FAAH2, SPN, BMP10, RRAS2, ANKRD28, SLC17A4

Set: NKX2-8 (human)
